Organism: Danio rerio
Source: Alliance of Genome Resources disease annotations
Evidence codes: IEA electronic annotation

Associated genes (2):
- syne1b (spectrin repeat containing, nuclear envelope 1b): implicated via orthology, IEA based on SYNE1 (Hsa)
- syne1a (spectrin repeat containing, nuclear envelope 1a): implicated via orthology, IEA based on SYNE1 (Hsa)

Disease: autosomal recessive spinocerebellar ataxia 8
An autosomal recessive cerebellar ataxia characterized by slowly progressive neurodegeneration resulting in gait ataxia and other cerebellar signs, spasticity, secondary musculoskeletal abnormalities, and ocular movement anomalies that has material basis in homozygous or compound heterozygous mutation in SYNE1 on chromosome 6q25.2.
Identifier: DOID:0111618
Synonyms: Arca1; autosomal recessive ataxia, Beauce type; Autosomal Recessive Cerebellar Ataxia Type 1; recessive ataxia of Beauce; SCAR8; SYNE1-related autosomal recessive cerebellar ataxia
Parent terms: is a autosomal recessive cerebellar ataxia
